# PLX-7486

Organism: Homo sapiens
Source: DGIdb

Targets (4):
- CSF1R (colony stimulating factor 1 receptor): inhibitor; ChEMBL
- NTRK1 (neurotrophic receptor tyrosine kinase 1): inhibitor; ChEMBL
- NTRK2 (neurotrophic receptor tyrosine kinase 2): inhibitor; ChEMBL
- NTRK3 (neurotrophic receptor tyrosine kinase 3): inhibitor; ChEMBL
